Gene list: ETS1-AS1
Species: Homo sapiens
Database: Enrichr library lncHUB lncRNA Co-Expression
Set type: genes whose expression correlates most with the named gene across public RNA-seq samples
Resource: https://amp.pharm.mssm.edu/lnchub/

Genes (100):
- ANKRD34A (ankyrin repeat domain 34A)
- ATP5F1D (ATP synthase F1 subunit delta)
- ATP5MJ (ATP synthase membrane subunit j)
- ATP5MK (ATP synthase membrane subunit k)
- AURKAIP1 (aurora kinase A interacting protein 1)
- BICRA (BRD4 interacting chromatin remodeling complex associated protein)
- BOLA2 (bolA family member 2)
- BOLA2-SMG1P6 (BOLA2-SMG1P6 readthrough)
- BOLA2B (bolA family member 2B)
- C11orf98 (chromosome 11 open reading frame 98)
- C1orf50 (chromosome 1 open reading frame 50)
- C22orf15 (chromosome 22 open reading frame 15)
- CCDC107 (coiled-coil domain containing 107)
- CCDC192 (coiled-coil domain containing 192)
- CCDC73 (coiled-coil domain containing 73)
- CCDC85B (coiled-coil domain containing 85B)
- CDC26 (cell division cycle 26)
- CHCHD10 (coiled-coil-helix-coiled-coil-helix domain containing 10)
- CHCHD5 (coiled-coil-helix-coiled-coil-helix domain containing 5)
- CLDND2 (claudin domain containing 2)
- COMTD1 (catechol-O-methyltransferase domain containing 1)
- CTU1 (cytosolic thiouridylase subunit 1)
- CYSTM1 (cysteine rich transmembrane module containing 1)
- DGKZ (diacylglycerol kinase zeta)
- DNLZ (DNL-type zinc finger)
- DPP10 (dipeptidyl peptidase like 10)
- ELOB (elongin B)
- EMC6 (ER membrane protein complex subunit 6)
- ETV2 (ETS variant transcription factor 2)
- F8A2 (coagulation factor VIII associated 2)
- FAM174C (family with sequence similarity 174 member C)
- FASTK (Fas activated serine/threonine kinase)
- FKBP2 (FKBP prolyl isomerase 2)
- FSCN3 (fascin actin-bundling protein 3)
- GEMIN6 (gem nuclear organelle associated protein 6)
- HHLA1 (HHLA1 neighbor of OC90)
- HYPK (huntingtin interacting protein K)
- KRTAP4-16 (keratin associated protein 4-16)
- LBHD1 (LBH domain containing 1)
- LDHAL6A (lactate dehydrogenase A like 6A)
- LENG1 (leukocyte receptor cluster member 1)
- LENG9 (leukocyte receptor cluster member 9)
- LSMEM2 (leucine rich single-pass membrane protein 2)
- MCMDC2 (minichromosome maintenance domain containing 2)
- MFSD2B (MFSD2 lysolipid transporter B, sphingolipid)
- MICOS13 (mitochondrial contact site and cristae organizing system subunit 13)
- MRPL23 (mitochondrial ribosomal protein L23)
- MRPL52 (mitochondrial ribosomal protein L52)
- MYL5 (myosin light chain 5)
- NDUFA3 (NADH:ubiquinone oxidoreductase subunit A3)
- NDUFAF8 (NADH:ubiquinone oxidoreductase complex assembly factor 8)
- NDUFB1 (NADH:ubiquinone oxidoreductase subunit B1)
- NDUFS8 (NADH:ubiquinone oxidoreductase core subunit S8)
- NOC4L (nucleolar complex associated 4 homolog)
- OR4K5 (olfactory receptor family 4 subfamily K member 5)
- OR5L2 (olfactory receptor family 5 subfamily L member 2)
- PAM16 (presequence translocase associated motor 16)
- PET100 (PET100 cytochrome c oxidase chaperone)
- PHYKPL (5-phosphohydroxy-L-lysine phospho-lyase)
- POLR2J (RNA polymerase II subunit J)
- RHOG (ras homolog family member G)
- RNASEK (ribonuclease K)
- RNASEK-C17orf49 (RNASEK-C17orf49 readthrough)
- RPL21 (ribosomal protein L21)
- RPL27A (ribosomal protein L27a)
- RPL28 (ribosomal protein L28)
- RPL35 (ribosomal protein L35)
- RPL36 (ribosomal protein L36)
- RPL38 (ribosomal protein L38)
- RPL39 (ribosomal protein L39)
- RPLP2 (ribosomal protein lateral stalk subunit P2)
- RPP21 (ribonuclease P subunit p21)
- RPS15 (ribosomal protein S15)
- RPS27 (ribosomal protein S27)
- RPS27A (ribosomal protein S27a)
- RPS29 (ribosomal protein S29)
- SGF29 (SAGA complex associated factor 29)
- SLC36A3 (solute carrier family 36 member 3)
- SLIRP (SRA stem-loop interacting RNA binding protein)
- SLX9 (SLX9 ribosome biogenesis factor)
- SRM (spermidine synthase)
- STIM2 (stromal interaction molecule 2)
- STPG1 (sperm tail PG-rich repeat containing 1)
- STRIP1 (striatin interacting protein 1)
- SURF2 (surfeit 2)
- TLE6 (TLE family member 6, subcortical maternal complex member)
- TMEM160 (transmembrane protein 160)
- TMEM238 (transmembrane protein 238)
- TMEM258 (transmembrane protein 258)
- TOE1 (target of EGR1, exonuclease)
- TRIR (telomerase RNA component interacting RNase)
- TSLIG1 (tRNA splicing ligase complex subunit 1)
- TZMP1 (transition zone microprotein 1)
- UNC5CL (unc-5 family C-terminal like)
- UQCR11 (ubiquinol-cytochrome c reductase, complex III subunit XI)
- ZFPM1 (zinc finger protein, FOG family member 1)
- ZNF446 (zinc finger protein 446)
- ZNF524 (zinc finger protein 524)
- ZNF580 (zinc finger protein 580)
- ZNF593 (zinc finger protein 593)
